Organism: Homo sapiens
Source: ChEA3 tissue library, colon
Content: genes co-expressed with the factor in samples of this tissue

Co-expressed genes (300):
SFXN3, ZFYVE1, CDH5, CYB5R3, SOX7, MYCT1, GPRC5B, ERG, ROBO4, TSPAN9, TRIM47, GNG11, TM4SF18, EFEMP1, ECSCR, SHC1, TNFAIP1, ARHGEF15, RPL13AP5, HYAL2, ARAP3, TIE1, CASP12, PLBD2, BMP6,
BMX, PXDN, ESM1, RHOJ, PLXND1, FBXL9P, ICAM2, PEAR1, EXOC3L1, PECAM1, KLHL4, RASIP1, GIPC3, DLGAP4, SLC16A13, ENG, COL4A2, PRICKLE4, RPS6KA2, NTN4, EDN1, AFAP1L1, ANKRD33, ZNF521, P4HA3,
ST6GALNAC3, TBX1, EIF3FP3, COL4A1, DIPK2B, FLT4, PODXL, NECTIN2, ATRAID, LDOC1, FBXL7, KDR, ALPK3, FAM222B, CNN3, PIEZO2, GRN, HHIP, TSPAN18, PDGFB, ANGPT2, NID1, LRRC32, NOX4, VIM,
BCL6B, TMEM256-PLSCR3, GLRB, KCNN2, TRPV4, LAMB2, RTL8B, GJA1, ABLIM3, ADGRL4, ARHGAP31, ITGB3, APLP2, EPAS1, PDPN, MRC1, TMEM235, FTH1P15, TTYH3, TCF7L1, AC073621.2, THBS1, NDUFAF3, MRPL50P2, PXDC1,
VAT1, DCHS1, B9D1, RHOBTB1, ARMCX1, MRGPRX4, CFAP184, SLC30A3, CX3CL1, SEC14L1, TRIM5, THSD1, PDE2A, ABCA4, MYH10, CALCRL, SLFN12, ARMCX2, TAL1, SIRPA, CRIM1, ANKRD34A, ANKRD1, PLSCR4, PLS3,
ART4, SELENON, CDH13, JUP, EHD2, RELN, AC112198.1, FGD5, LDB2, RAMP3, SULT1C4, CD99, NANOS3, LAMP3, PFDN1, ST20-MTHFS, TIPE3, HSPG2, BEND3P2, SMPD1, TEK, OR1L8, PCDHGB7, MYLK2, DNAJB4,
FOXC2, QRFPR, SIRT2, PNMA1, PTMS, PCDHA6, HTR1B, TM6SF1, HNRNPUP1, KIF17, PROX1, EIF5AP2, CYP2AC1P, KB-226F1.4, NRG3, GRAPL, HCRTR1, TGFBR2, MMRN1, TDRD10, UROD, KCNIP1, CHPF2, EVC, ATG9A,
HECW2, SPHK1, HMGN2P15, TEAD2, ROM1, S1PR1, CYP2A7, SNCA, GBA1, RP11-1012A1.7, GNS, RP11-542C16.2, EGFL7, A4GALT, GLB1, NAP1L5, RP11-108F13.2, AC004837.3, HID1, CTD-3035D6.1, MFAP2, CNRIP1, YIPF3, DOCK6, ITGA5,
AC098614.2, VWFP1, FMO9P, RP11-488C13.1, PIGS, DNASE1L1, FBXO47, TNFSF18, CARD6, DNAJB12, RIMKLBP1, ALDH1A1, NCSTN, ZNF512B, BACE2, FRG1FP, SYNPO, ADGRF5P2, NAP1L1P1, DDO, TUBB6, OPN1LW, PRCP, LAMA4, TRAPPC1,
CCDC188, PPP1R16B, SWAP70, GRB10, CNTNAP1, ELAPOR2, RP11-51F16.8, UFC1, NDRG4, CLEC14A, FKBP1A, MOV10L1, LAYN, VWF, EIF1P3, TMUB2, PALM2AKAP2, RNASEK, RAI14, ECE1, DIPK1B, HSD17B14, ZNF628, SUGT1P2, BCAT1,
CDK2AP2P2, FZD4, IL6ST, HS1BP3, CSGALNACT1, LIN37, ADGRF5, NKIRAS2, SEMA3F, NRN1, LRRC70, RTL8A, RHOC, RAB11FIP5, RP11-599J14.2, PKHD1L1, RAB5C, HEBP1, ATP6V0E1, SLC12A4, KCTD12, PDGFC, GSTO1, TCF4, STK32B,
TMEM120A, GRAP, TLR4, SLC38A7, TREM2, OTOF, CD34, TPP1, NRP2, TIMP2, NUAK1, DLX3, CAVIN2, FLI1, PCDHGA12, SCARF2, BCKDK, NFU1, NOTCH4, MAGED2, MCAM, ARHGAP24, FAM162B, RAMAC, B4GALT7

Transcription factor: GLMP (glycosylated lysosomal membrane protein)
